Akathisia, Drug-Induced
Homo sapiens, Harmonizome dataset HuGE Navigator Gene-Phenotype Associations

Set type: phenotype
Association: gene-phenotype associations by automated GWAS curation
Measurement: genetic association by text-mining

Genes (13):
HTR2C, NQO1, BDNF, DRD2, APOE, GSTM1, CYP2D6, SOD2, SLC6A4, DRD3, HTR2A, ANKK1, CYP3A4
